Set: Fu97
Species: Homo sapiens
Database: Enrichr library DepMap WG CRISPR Screens Broad CellLines 2019
Set type: genes whose CRISPR knockout reduces the fitness of a cancer cell line
Resource: https://depmap.org/

Genes (429):
AAAS, ABHD17A, ACAD9, ACLY, ADAT3, ADNP, AHCYL1, ALG12, ALG9, ANKRD11, ANKRD24, AP1S1, APC, API5, ARF1, ARF3, ARHGAP29, ARID3A, ARMC6, ARPC2, ASB16, ASF1B, ATN1, ATP5F1A, ATP5MC1,
ATP5MGL, ATP5PB, ATP5PF, ATP5PO, ATXN7L3, AXIN1, B3GNT4, BORCS8, BPTF, BRIP1, C19orf25, C19orf38, C19orf67, CAND1, CARD10, CARS2, CASZ1, CCDC137, CCDC144NL, CDC25A, CDK4, CDRT15P3, CELF1, CEP68, CHAMP1,
CHCHD5, CHRND, CHTOP, CIROZ, CIT, CLPP, CLPX, CLUH, COA5, COA6, COIL, COQ5, COQ6, COQ7, COX10, COX11, COX16, COX18, COX19, COX6A1, COX6B1, COXFA4, CPAMD8, CS, CSNK2A3,
CTAGE1, CTAGE9, CTBP2, CTDNEP1, CTXN1, DAZAP1, DCAF6, DDN, DDRGK1, DDX17, DDX39A, DERL2, DHX30, DNAAF5, DNM1, DNMT1, DPM1, DPM3, DPPA2, DPY30, EAF1, ECSIT, EGLN2, ELOF1, ELP4,
EP300, EPC1, ESPN, EXOC2, FAAP100, FAAP20, FABP5, FANCF, FBXL12, FBXW11, FDFT1, FDX1, FDX2, FGFR4, FLI1, FOXK1, FOXL2, FOXRED1, FSCN2, FTH1, FUBP1, GABPB1, GABPB2, GALK1, GATAD2A,
GATB, GATC, GFPT1, GGT6, GNPNAT1, GPI, H3-5, HADHA, HAPLN2, HAPLN4, HAX1, HCRTR1, HIGD2A, HM13, HNF1B, HNRNPA1L2, HNRNPCL1, HNRNPD, HNRNPF, HSD11B1L, HSPA8, IBA57, IFNLR1, IGF2BP1, ISYNA1,
ITGAV, ITGB5, JHY, JPH4, KATNA1, KCNA10, KCNJ4, KCTD10, KDM1A, KEAP1, KHSRP, KIF20A, KIF2C, KLB, KMT2C, KMT2D, KMT5A, KRT18, KRT6A, KRTAP5-9, KRTCAP2, LCE1E, LIG1, LINC02875, LRRC45,
MAFF, MASP2, MAST3, MBD3L2, MBTD1, MED31, METTL23, MGAT1, MICOS13, MIMS1, MINDY2, MIX23, MLX, MMP17, MOGS, MOK, MPDU1, MPI, MPV17L2, MRM2, MRPL1, MRPL22, MRPL23, MRPL24, MRPL30,
MRPL37, MRPL44, MRPL46, MRPL47, MRPL48, MRPL58, MRPS17, MRPS18C, MRPS2, MRPS28, MRPS30, MT2A, MTERF4, MTF1, MTFMT, MTG1, MTRF1L, MTRFR, MTRNR2L1, MTRNR2L6, MXRA7, MYCBP, NAGLU, NBPF15, NCOA4,
NCOA6, NCOR1, NDUFA10, NDUFA5, NDUFAF1, NDUFAF4, NDUFAF5, NDUFAF6, NDUFAF7, NDUFB2, NDUFB3, NDUFB5, NDUFB7, NDUFB9, NDUFC1, NDUFC2, NDUFS1, NDUFS3, NDUFS7, NDUFS8, NDUFV2, NFATC2IP, NFU1, NGLY1, NME2,
NMNAT1, NOA1, NPM3, NSUN4, NUBPL, NUP58, OGDH, OGFOD1, OGFR, OR1E2, OR2A1, OR4A47, OR4C16, OR4N2, OR5H1, OR7G2, OR7G3, OR8A1, OTX1, PACS2, PALM, PARD6B, PCNX3, PDCD6IP, PDE12,
PDE6B, PDGFRA, PEX1, PFDN4, PFKFB4, PFKL, PHACTR4, PHF13, PI4KB, PIAS1, PIGL, PIGV, PIP5K1A, PLAGL2, PLIN3, PMM2, POTEI, PPM1G, PPP1R14B, PRAMEF12, PRAMEF17, PRAMEF5, PRKAR1A, PRR22, PRSS50,
PSAT1, PSMD9, PTAR1, PTCD1, PUM1, PYCR1, PYURF, RAB11A, RANBP3, RBM38, RBM4, RBSN, RER1, REXO2, RFFL, RILPL2, RMND1, RNF103, RPIA, RPL26L1, RPUSD3, RPUSD4, RSAD1, SAFB2, SAP130,
SCAF4, SCGB1D1, SCNM1, SCO1, SDF2L1, SETD5, SIVA1, SKI, SLC25A1, SLC25A19, SLC25A28, SLC2A1, SLC30A1, SLC30A9, SLC31A1, SLC33A1, SLC35G6, SLC4A1AP, SLC4A5, SLX9, SMARCA4, SMARCD1, SMG8, SMUG1, SNAP29,
SOX10, SOX15, SPATA31A5, SPSB1, SPTSSA, SQLE, STAMBP, STEAP3, STOML2, STRA13, STT3B, SUDS3, TAF6L, TANK, TEAD4, TEF, TEFM, TEKT2, TEPSIN, TFAP2C, TFAP4, TFB1M, TGFBRAP1, TGIF2, TIGD1,
TIMMDC1, TIPRL, TMEM102, TMEM127, TMEM167A, TMEM230, TMEM240, TMEM41B, TMT1A, TNFRSF8, TPM4, TRIB1, TRIM71, TRIP13, TRIP6, TRMT10C, TRNP1, TRUB2, TSSK6, TUBB4A, TUFM, TVP23C, UBE2J2, UBE2O, UBE2Z,
UFSP2, UGT2B11, UPF3A, UQCR10, USH1G, USP1, USP17L5, VPS45, VPS52, VPS54, WARS2, WBP1L, WDR48, WDR83, WHAMM, XPNPEP3, YAF2, YAP1, YBEY, YME1L1, YPEL1, ZACN, ZC3HC1, ZMYM4, ZNF174,
ZNF281, ZNF384, ZNF506, ZNF714
